# Mitochondrial translation elongation factors (TLNF-MEF)

Organism: Drosophila melanogaster
Source: FlyBase gene groups

Members (4):
mEFTu2, mEFG1, mEFTu1, mEFTs

Identifier: FBgg0000578
Parent terms: subgroup of Mitochondrial translation factors (TLNF-M)
